# Increased circulating corticosterone level

Organism: Homo sapiens
Source: Human Phenotype Ontology gene annotations

An abnormally elevated concentration of corticosterone in the blood.

Genes with this phenotype in their diseases (3):
- CYP11B2 (cytochrome P450 family 11 subfamily B member 2): corticosterone methyloxidase type 2 deficiency (OMIM:610600, 1/1)
- CYP17A1 (cytochrome P450 family 17 subfamily A member 1): Congenital adrenal hyperplasia due to 17-alpha-hydroxylase deficiency (ORPHA:90793, very frequent)
- POR (cytochrome p450 oxidoreductase): Congenital adrenal hyperplasia due to cytochrome P450 oxidoreductase deficiency (ORPHA:95699, occasional)

Identifier: HP:0032362
Parent terms: is a Abnormal circulating corticosterone level
